Organism: Rattus norvegicus
Source: Gene Ontology annotations
Aspect: molecular function
Evidence codes: EXP inferred from experiment; IBA biological aspect of ancestor; IDA direct assay; IEA electronic annotation; IMP mutant phenotype; ISO sequence orthology; TAS traceable author statement

Genes annotated directly (5):
- Fads2 (fatty acid desaturase 2): enables, TAS PMID:11988075; IEA; ISO
- Scd: enables, TAS PMID:12419843; IDA PMID:2892838; IMP PMID:7947684; IEA; 2 more
- Scd2 (stearoyl-Coenzyme A desaturase 2): enables, IDA PMID:16207839; EXP PMID:20228221; TAS PMID:9751207; IEA; 2 more
- Scd3 (stearoyl-coenzyme A desaturase 3): enables, IBA
- Scd4 (stearoyl-coenzyme A desaturase 4): enables, IBA; ISO

Shown not to apply (1):
- Scd3 : enables, ISO

GO term: stearoyl-CoA 9-desaturase activity
Catalysis of the reaction: 2 Fe(II)-[cytochrome b5] + 2 H+ + O2 + octadecanoyl-CoA = (9Z)-octadecenoyl-CoA + 2 Fe(III)-[cytochrome b5] + 2 H2O.
Identifier: GO:0004768
Parent terms: is a acyl-CoA desaturase activity
